MP_DECREASED_COCHLEA_COILING
Mus musculus, MSigDB 2026.2.Mm, Mammalian Phenotype Ontology

a reduction in cochlear coiling or number of turns; in wild-type mice, the cochlea most commonly exhibits one and three-fourth turns

Exact source: MP:0003148

Members (17):
Dlx5, Slc25a13, Gbx2, Pax2, Eya1, Vangl2, Six1, Zeb1, Nog, Lmo4, Sox2, Pou3f4, Gata3, Slc26a4, Ror1, Fgf3, Pax3
